Organism: Mus musculus
Source: miEAA, miRBase Pubmed precursor

microRNAs (96):
- mmu-mir-133a-1
- mmu-mir-133a-2
- mmu-mir-146b
- mmu-mir-20b
- mmu-mir-216b
- mmu-mir-297b
- mmu-mir-302b
- mmu-mir-302d
- mmu-mir-362
- mmu-mir-367
- mmu-mir-374b
- mmu-mir-423
- mmu-mir-449c
- mmu-mir-450b
- mmu-mir-455
- mmu-mir-467a-1
- mmu-mir-467b
- mmu-mir-485
- mmu-mir-488
- mmu-mir-490
- mmu-mir-491
- mmu-mir-494
- mmu-mir-495
- mmu-mir-496a
- mmu-mir-497a
- mmu-mir-499
- mmu-mir-500
- mmu-mir-501
- mmu-mir-503
- mmu-mir-505
- mmu-mir-539
- mmu-mir-542
- mmu-mir-543
- mmu-mir-551b
- mmu-mir-592
- mmu-mir-615
- mmu-mir-665
- mmu-mir-666
- mmu-mir-667
- mmu-mir-668
- mmu-mir-669a-1
- mmu-mir-669a-2
- mmu-mir-669a-3
- mmu-mir-669b
- mmu-mir-669c
- mmu-mir-670
- mmu-mir-671
- mmu-mir-672
- mmu-mir-673
- mmu-mir-674
- mmu-mir-675
- mmu-mir-676
- mmu-mir-677
- mmu-mir-678
- mmu-mir-679
- mmu-mir-680-1
- mmu-mir-680-2
- mmu-mir-680-3
- mmu-mir-681
- mmu-mir-682
- mmu-mir-683-1
- mmu-mir-683-2
- mmu-mir-684-1
- mmu-mir-684-2
- mmu-mir-686
- mmu-mir-687
- mmu-mir-688
- mmu-mir-690
- mmu-mir-691
- mmu-mir-692-1
- mmu-mir-692-2
- mmu-mir-692-3
- mmu-mir-693
- mmu-mir-694
- mmu-mir-695
- mmu-mir-696
- mmu-mir-697
- mmu-mir-698
- mmu-mir-700
- mmu-mir-701
- mmu-mir-702
- mmu-mir-703
- mmu-mir-704
- mmu-mir-705
- mmu-mir-706
- mmu-mir-707
- mmu-mir-708
- mmu-mir-709
- mmu-mir-710
- mmu-mir-711
- mmu-mir-712
- mmu-mir-713
- mmu-mir-714
- mmu-mir-717
- mmu-mir-718
- mmu-mir-719

microRNA set: 16582102
